Gene set: ntrk3a
Species: Danio rerio
Database: FishEnrichr library GO Biological Process 2018
Set type: genes annotated to a Gene Ontology biological process

Genes (53):
- arel1 (apoptosis resistant E3 ubiquitin protein ligase 1)
- baxa (BCL2 associated X, apoptosis regulator a)
- baxb (BCL2 associated X, apoptosis regulator b)
- bmp2a (bone morphogenetic protein 2a)
- bmp2b (bone morphogenetic protein 2b)
- bmp3 (bone morphogenetic protein 3)
- bmp4 (bone morphogenetic protein 4)
- bmp5 (bone morphogenetic protein 5)
- bmp6 (bone morphogenetic protein 6)
- cops5 (COP9 signalosome subunit 5)
- ddr2a (discoidin domain receptor tyrosine kinase 2a)
- ddr2b (discoidin domain receptor tyrosine kinase 2b)
- ddr2l (discoidin domain receptor family, member 2, like)
- ephb1 (EPH receptor B1)
- ephb3
- ephb6 (eph receptor B6)
- erbb3a (erb-b2 receptor tyrosine kinase 3a)
- erbb3b (erb-b2 receptor tyrosine kinase 3b)
- fancd2 (FA complementation group D2)
- fas (Fas cell surface death receptor)
- fgfr1a (fibroblast growth factor receptor 1a)
- fgfr1b (fibroblast growth factor receptor 1b)
- gclc (glutamate-cysteine ligase, catalytic subunit)
- heatr1 (HEAT repeat containing 1)
- igf1ra (insulin like growth factor 1a receptor)
- igf1rb (insulin like growth factor 1b receptor)
- insra (insulin receptor a)
- insrb (insulin receptor b)
- jmy (junction mediating and regulatory protein, p53 cofactor)
- LOC100333446 (serine/threonine-protein kinase pim-2-like)
- LOC568866 (serine/threonine-protein kinase pim-1-like)
- mst1ra (macrophage stimulating 1 receptor a)
- mst1rb (macrophage stimulating 1 receptor b)
- mstna (myostatin a)
- mstnb (myostatin b)
- msx1b (muscle segment homeobox 1b)
- mtch2 (mitochondrial carrier homolog 2)
- pdgfra (platelet-derived growth factor receptor, alpha polypeptide)
- perp (p53 apoptosis effector related to pmp22)
- phkg1b (phosphorylase kinase, gamma 1b (muscle))
- pink1 (PTEN induced kinase 1)
- plrg1 (pleiotropic regulator 1)
- prkn (parkin RBR E3 ubiquitin protein ligase)
- rela (RELA proto-oncogene, NF-kB subunit a)
- runx1t1 (RUNX1 partner transcriptional co-repressor 1)
- ryk (receptor like tyrosine kinase)
- scrt2 (scratch family zinc finger 2)
- si:ch1073-526c11
- si:ch211-122l14
- si:ch73-40a2
- spaw (southpaw)
- tfap2b (transcription factor AP-2 beta)
- tyro3 (TYRO3 protein tyrosine kinase)
